Organism: Mus musculus
Source: Alliance of Genome Resources disease annotations
Evidence codes: IEA electronic annotation

Associated genes (1):
- Bmpr1b (bone morphogenetic protein receptor, type 1B): implicated via orthology, IEA based on BMPR1B (Hsa)

Disease: acromesomelic dysplasia 3
An acromesomelic dysplasia that is characterized by short stature and shortened limbs with severe distal limb anomalies with rudimentary fingers and toes and that has material basis in homozygous mutation in the BMPR1B gene on chromosome 4q22.
Identifier: DOID:0081237
Synonyms: acromesomelic chondrodysplasia, with genital anomalies; acromesomelic chondrodysplasia with or without genital anomalies; acromesomelic dysplasia, Demirhan type; AMD3; AMDD
Parent terms: is a autosomal recessive disease; is a acromesomelic dysplasia; is a ovarian disease; is a Congenital Limb Deformities
